Organism: Danio rerio
Source: FishEnrichr library GO Biological Process 2018
Set type: genes annotated to a Gene Ontology biological process

Genes (22):
- eef1a1b (eukaryotic translation elongation factor 1 alpha 1b)
- eef1a2 (eukaryotic translation elongation factor 1 alpha 2)
- si:ch211-275j6
- gtpbp2b (GTP binding protein 2b)
- efl1 (elongation factor like GTPase 1)
- eftud2 (elongation factor Tu GTP binding domain containing 2)
- gtpbp1 (GTP binding protein 1)
- eef2l2 (eukaryotic translation elongation factor 2, like 2)
- eef1g (eukaryotic translation elongation factor 1 gamma)
- eef1a1a (eukaryotic translation elongation factor 1 alpha 1a)
- eefsec (eukaryotic elongation factor, selenocysteine-tRNA specific)
- si:dkey-37o8
- znf598 (zinc finger protein 598)
- eef2a
- rack1 (receptor for activated C kinase 1)
- gfm1 (G elongation factor, mitochondrial 1)
- tsfm (Ts translation elongation factor, mitochondrial)
- tufm (Tu translation elongation factor, mitochondrial)
- si:dkey-175g6
- eef2b (eukaryotic translation elongation factor 2b)
- eef1a1l1 (eukaryotic translation elongation factor 1 alpha 1, like 1)
- gtpbp1l (GTP binding protein 1, like)

Gene list: translational elongation (GO:0006414)
